Gene set: skin disease
Species: Homo sapiens
Database: Harmonizome dataset DISEASES Curated Gene-Disease Association Evidence Scores
Description: An integumentary system disease that is located_in skin. (Human Disease Ontology, DOID_37)
Set type: disease
Association: gene-disease associations by integrating evidence from manual literature curation
Measurement: association by literature curation

Genes (73):
AAGAB, ABCB6, AGPAT2, AQP5, ATP2A2, ATP2C1, ATP6V0A2, ATP7A, BSCL2, CAV1, CAVIN1, CD151, COL17A1, COL7A1, CTSC, DCLRE1B, DKC1, DSG1, DSP, DST, EFEMP2, ELN, EXPH5, F12, FBLN5,
GJB2, GJB3, GJB4, GJB6, IKBKG, ITGA3, ITGA6, ITGB4, ITPKC, JUP, KRT1, KRT10, KRT13, KRT14, KRT16, KRT17, KRT4, KRT5, KRT6A, KRT6B, KRT6C, KRT9, LAMA3, LAMB3, LAMC2,
LORICRIN, MBTPS2, NCSTN, NHP2, NOP10, PLEC, POMP, PSEN1, PSENEN, RECQL4, RHBDF2, RSPO1, RTEL1, SERPINB7, SERPING1, SLURP1, SNAP29, TAT, TERT, TINF2, TRPV3, WNT10A, WRAP53
